Transcription factor: BCL6B (BCL6B transcription repressor)
Species: Homo sapiens
Database: ChEA3 tissue library, breast
Content: genes co-expressed with the factor in samples of this tissue

Co-expressed genes (300):
DLL4, ACVRL1, GPR4, PLVAP, CLDN5, CD93, TIE1, GIMAP1-GIMAP5, CYGB, PDGFRB, PECAM1, ARHGEF15, NOTCH4, NOS3, ADGRL4, CDH5, HIC1, AC255361.1, DIPK2B, SOX18, GJA4, PCDH12, SCARF1, CLEC14A, IRAG1,
ANGPTL2, GIMAP8, COL6A2, FLT1, ADAMTS4, TMEM204, ENG, ADCY4, HSPA12B, GIMAP6, RASIP1, RPL7P1, C11orf96, KANK3, SPARCL1, COL4A2, EMILIN1, ADGRA2, SYNE3, KDR, SH2D3C, S1PR1, ARAP3, MEDAG, DOCK6,
PDE2A, MAF, ECSCR, DCHS1, TEK, CRISPLD2, COL6A1, NID1, VWF, C1QTNF5, TBKBP1, FRMD1, EDNRB, TMEM119, RHOJ, CD34, DYSF, JCAD, STAB1, HEYL, OR2S1P, HSPG2, FLT4, AZIN2, ADAM33,
NPR1, MAST4, RSPO3, IFNWP2, SEMA3G, BUB1B-PAK6, COL5A3, SYNPO, ELFN1, C1QTNF1, CD248, HSPB6, PCDHA2, COL15A1, PIK3R5, SRPX, COPZ2, NPFF, OR5M12P, MCAM, TCF4, C1R, ITGB7, OR6C3, F2RL3,
OR2G6, GALNT15, ZSWIM8, OR1M4P, MRGPRF, SERPING1, EGFL7, RP11-368M16.5, ASCL5, IPPKP1, SPATA3, OR2W5, SERPINF1, OR1L8, PTPRB, SAPCD2P4, SLC47A1P1, TOB2, RHBDL3, SLC22A2, POU5F1P2, TRMT112P7, RP11-85L21.5, GEMIN2P1, DNAJC19P2,
ADRA2A, DUX4L12, TBC1D3P6, HLX, OR9G9, RP11-64C12.9, RP11-359P18.8, RP11-793H13.10, RP5-1025A1.2, EEF1DP8, RFKP1, LRRC14, RP11-357G3.1, RP11-31H15.2, COL18A1, VGLL2, COX11P1, CSTP1, RP11-453D16.1, RAMP2, AP000350.7, AC092568.1, GS1-388B5.5, H2ACP1, AHCYP4,
ROBO4, OR13C6P, RP11-260A9.1, HAND1, ZCCHC24, SRIP1, SHE, KRTAP23-1, RP11-5P18.11, OR10G3, EPAS1, OR2W4P, RP11-34H11.3, HTR6, CNRIP1, OR7G1, CCKAR, ABT1P1, PRLHR, ZFYVE9P2, CEACAMP3, MARK2P14, RPS12P27, AP000457.2, LRRC32,
PCOLCE, SNX18P27, A4GALT, RP11-332G1.1, IGLV3-30, MTND1P26, THAP7, RP11-59K5.1, SCN4A, CDK2AP2P2, SPHKAP, MTCO2P24, RP11-468E2.6, CRIPTOP7, IGHVII-30-1, PLEKHO2, PLPP1, CTD-2509G16.1, FMO8P, HCRTR1, RP11-261B23.1, SAPCD2P2, IGHVII-31-1, ZBTB47, UBA52P5,
TMEM247, RP4-657M3.2, RP11-314A15.2, GGN, PLXND1, PAWRP1, IGLCOR22-2, SALL4P5, CHCHD2P8, MYH7, COL4A1, MYBBP1A, LAMC3, MMP2, AQP1, SCARF2, ANHX, DOC2B, RPS2P28, TREHP1, RP11-218C23.1, GS1-388B5.4, EEF1GP7, ARHGEF40, RPS6KA2,
UBQLN4P1, SPON1, SMARCD1, H2AZP1, RP11-876N24.1, TNP1, RP11-326L9.2, PCDHA8, GJD3, RP11-73M18.11, TRBVB, AFAP1L1, RP11-438F14.10, RAPGEF3, OR2G2, DUX4, POM121L14P, RP5-879K22.1, AC006499.3, ADAMTS2, PALM, SCMH1, SHROOM4, PGF, ANKRD54P1,
RP11-812E19.5, WI2-2334D6.1, BTNL9, SMAD7, EMCN, RP11-379K17.2, SOCS3, LIMS2, RP11-467D10.2, HYAL2, Z84721.4, REG3A, LDB2, AOC3, ARHGAP31, TNS1, EBF1, SPMIP10, BMX, RP1-31B8.1, PLIN2, NEURL1B, CD300LG, PDX1, RP11-123G9.1,
RBP7, VASH1, NFATC4, VDAC2P3, NATD1, SRPX2, IL1R1, PEAR1, FES, H6PD, ITIH5, TNS2, LUC7L, RP11-340I6.4, MTCO1P51, GGT5, FNDC4, CROCCP1, RP11-958N24.2, ZDHHC19, CYYR1, TNIP2, KLK1, C14orf180, CH17-248H7.3
